miR-485-5p
Homo sapiens, TargetScan Human 7.2

Method: predicted from conserved seed matches in 3' UTRs; 8mer sites are usually the strongest, then 7mer-m8 and 7mer-A1

Predicted targets whose best site is 7mer-a1 (40):
TMEM120B, NPEPPS, SECISBP2, LUZP1, TTC9C, CNTNAP1, CRTAP, TPD52L2, IL23R, TTC5, MBD6, PLXNA4, DDN, TSPAN31, IKBKE-AS1, HOXB6, ELOVL6, PPM1H, BEND6, OSBP, SLC38A1, FAM199X, AFF1, ZBTB10, SMARCE1,
UBE2I, MIDEAS, PRMT7, DPYSL3, SNX21, ETNK2, ACTR3, SLC25A53, USP47, SYT2, CMTM4, NF2, GRK5, DLGAP2, PRPF38B

Predicted targets whose best site is 7mer-m8 (208):
ABCA9, ABHD2, AC007375.3, ACTR1A, AGFG2, AJAP1, ALX4, AMER1, AMPD3, ANKRD52, ANXA11, APOA5, ARHGAP35, ARHGAP9, ATOH8, ATP6V1C2, ATRN, ATRNL1, ATXN1L, B4GAT1, BAZ2A, BCAS3, BSN, C17orf78, CAMK2N2,
CCAR2, CCDC9, CD79A, CDC42BPA, CDIPT, CDK16, CDK8, CDKN1A, CEBPZOS, CELF3, CELSR2, CEMIP, CENPF, CEP85, CHD9, CLCN5, CMTM7, COPS7B, CREB1, CRHR2, CRP, DAND5, DBNL, DCAF7, DCHS1,
DISP2, DMWD, DPH1, DRP2, DVL3, DYRK3, EBF4, EFCC1, EMC10, EMX1, ENSG00000270299, EPS8L1, FAM193B, FAM53C, FKBP4, FOXL1, FRMD8, FTCD, FUNDC2, FXYD5, GAB2, GDF11, GDF5-AS1, GINS4, GLIS3,
GPN2, GPR3, GRIN1, HIF3A, HS6ST3, HTRA2, IGFBP5, KCNJ11, KCNK10, KDSR, KIAA1549, KIAA1549L, KIF1C, KLF13, KLHDC10, KLHL38, KNTC1, LCMT2, LIMD1, LINC02898, LRCH4, LRRC7, LRRFIP1, LSMEM2, LYSMD1,
LZTS3, MAP7D1, MAPK4, MAX, MDGA1, MED1, MEF2D, MEOX1, MFRP, MGA, MIER2, MMP14, MMS19, MRM1, MXD1, MXI1, NAB2, NAGA, NELFE, NOVA1, NPLOC4, NSUN5, NT5DC3, NTMT1, ONECUT1,
ONECUT3, OTOF, OTUD7A, OVCA2, PAK4, PANK3, PARP16, PDE7A, PEA15, PEG10, PFN2, PHF21A, PLCD3, PLEC, PLXNC1, POLR1G, PPFIA4, PPP4R1L, PTEN, PTGIS, PTPRT, RACGAP1, RAD50, RAD9A, RBPMS,
RGP1, RSPO3, RWDD2B, S100A16, SACK1F, SEMA4D, SEMA4G, SERTAD3, SGPL1, SHFL, SHISA9, SHISAL1, SHMT2, SLC16A2, SLC38A12, SLC41A1, SLC48A1, SLC66A1, SMDT1, SNPH, SPOUT1, SPTBN2, SRRD, SRRM4, ST14,
STRBP, STRIP1, SYN1, TAB1, TCF7, TECPR2, TEX261, THRA, THRB, THTPA, TIMM13, TMEM151A, TNFRSF1B, TOM1L2, TP53INP2, TTC28, TUB, UNC5B, UPF2, VWA1, WDTC1, WIPF3, WNK3, WNT3A, YTHDC1,
ZDHHC5, ZDHHC8, ZFHX2, ZFP91, ZNF384, ZNF512B, ZNF831, ZPR1

Predicted targets whose best site is 8mer (201):
ABCF3 AC022532.1 ADCYAP1R1 ADIPOR2 AGO1 AGO4 AL354861.3 ANKRD34A APOC3 ARHGEF15 ARL2BP ASCC2 ATG9B ATXN7L3 ATXN7L3B AVPR2 BNC2 BTG2 CADM2 CALCOCO1 CAMK2A CCBE1 CD84 CDC42EP1 CDX1
CELF1 CES4A CHD3 CKS1B CLCN6 CSNK2A1 CTDNEP1 CUL3 CYB561D1 DAG1 DDX19B DHCR24 DLK2 DNAJB13 DNAJC10 DNAJC5G DNM1 DRGX ECE2 EFNA1 ENSG00000267952 ETNK1 EVX2 FAM124A FAM216B
FAM222B FBXL17 FOSL2 FRMD5 FRMPD3 FSD1 GABRB3 GABRE GCNT4 GGT7 GJA5 GSK3A H6PD HCN4 HM13 HNF4A IGF2BP2 IL18BP IL18R1 IRF1 JMJD1C JUND KCNK3 KNOP1 KPRP
KSR1 LAMTOR1 LCLAT1 LINC02875 LRP4 LRP8 LRRC27 LYPD6 MAPK8IP3 MCTP1 MGAT5B MGST3 MID2 MLLT3 MPZ MRPS27 MSI2 MYL9 NIN NKAIN4 NMNAT2 NNT NOX5 OGFOD2 OGT
ONECUT2 ORAI1 OSBPL10 OXSR1 PACS1 PAK1 PAPLN PARP11 PAX3 PDE10A PDE3A PDPR PEAR1 PEX26 PGBDF PHAF1 PHB2 PLCB3 PLEKHM3 PLPPR2 POMGNT1 POU6F1 PPAN-P2RY11 PPARGC1A PPP1R14D
PRUNE1 PTAFR PTMS QSOX1 RAB6B RAB8B RASL10A RC3H1 REEP1 RMND5B RNF24 RORA RORC RRM2 SACK1B SDC3 SDHAF1 SENP1 SF1 SGSM2 SLC23A2 SLC35F2 SLC36A1 SLC36A3 SLC5A1
SMG1 SORBS1 SOX5 SPNS2 SRC SSH3 ST3GAL1 STARD10 STMP1 STN1 STX5 SUFU SUMF2 SURF2 SYT11 SYT9 SZT2 TAOK1 TDRKH TFRC TGFBR2 TMEM151B TMEM181 TMEM33 TMPRSS4
TMUB2 TNPO2 TRIM66 TRIM8 TSPAN17 TSPO2 TSTD2 UBA2 UBR2 UBTF UNC45A VPS26A VPS36 VTA1 WNT8B YWHAB YWHAG ZBTB20 ZBTB39 ZCCHC14 ZDHHC2 ZFP36L1 ZNF641 ZNF703 ZNF81
ZSWIM6
